Set: WP_CELL_TYPE_DEPENDENT_SELECTIVITY_OF_CCK2R_SIGNALING
Species: Homo sapiens
Database: MSigDB 2026.2.Hs, WikiPathways
Description: Cell type dependent selectivity of CCK2R signaling
Exact source: WP3679

Members (13):
- ITPR1 (inositol 1,4,5-trisphosphate receptor type 1)
- CCKBR (cholecystokinin B receptor)
- CNR1 (cannabinoid receptor 1)
- RYR3 (ryanodine receptor 3)
- TRPC1 (transient receptor potential cation channel subfamily C member 1)
- PLCB1 (phospholipase C beta 1)
- GNAI1 (G protein subunit alpha i1)
- CCK (cholecystokinin)
- DAGLA (diacylglycerol lipase alpha)
- GNAQ (G protein subunit alpha q)
- RYR2 (ryanodine receptor 2)
- RYR1 (ryanodine receptor 1)
- CD38 (CD38 molecule)
